# specific language disorder

Organism: Homo sapiens
Source: GenCC gene-disease validity submissions

Genes (1):
- FOXP2 (forkhead box P2): definitive (autosomal dominant, ClinGen) PMID:11586359 PMID:12815709

Identifier: MONDO:0016226
